Phenotype: Alopecia
Organism: Homo sapiens
Source: Human Phenotype Ontology gene annotations
A noncongenital process of hair loss, which may progress to partial or complete baldness.
Identifier: HP:0001596
Synonyms: Hair loss
Parent terms: is a Abnormal hair quantity
Child terms with annotated genes: Patchy alopecia (30); Progressive alopecia (4); Alopecia universalis (15); Alopecia of scalp (64); Alopecia totalis (15)

Genes with this phenotype in their diseases (241):
- ABCA12: Lamellar ichthyosis (ORPHA:313, frequent); Congenital ichthyosiform erythroderma (ORPHA:79394, frequent)
- ABCD1: adrenoleukodystrophy (OMIM:300100)
- ABHD5: Dorfman-Chanarin disease (OMIM:275630); Neutral lipid storage disease with ichthyosis (ORPHA:98907, frequent)
- ACD: Dyskeratosis congenita (ORPHA:1775, occasional)
- ACVR1: fibrodysplasia ossificans progressiva (OMIM:135100); Fibrodysplasia ossificans progressiva (ORPHA:337, frequent)
- ADA: Omenn syndrome (ORPHA:39041, very frequent)
- AEBP1: Classical-like Ehlers-Danlos syndrome type 2 (ORPHA:536532, occasional)
- AHSG: Alopecia-intellectual disability syndrome (ORPHA:2850, very frequent); alopecia-intellectual disability syndrome 1 (OMIM:203650, 7/7)
- AIRE (autoimmune regulator): Autoimmune polyendocrinopathy type 1 (ORPHA:3453, occasional); autoimmune polyendocrine syndrome type 1 (OMIM:240300, 38/106)
- ALMS1: Alstrom syndrome (OMIM:203800)
- ALOX12B (arachidonate 12-lipoxygenase, 12R type): Lamellar ichthyosis (ORPHA:313, frequent); autosomal recessive congenital ichthyosis 2 (OMIM:242100, occasional); Congenital ichthyosiform erythroderma (ORPHA:79394, frequent)
- ALOXE3: Lamellar ichthyosis (ORPHA:313, frequent); autosomal recessive congenital ichthyosis 2 (OMIM:242100, occasional); Congenital ichthyosiform erythroderma (ORPHA:79394, frequent)
- ALX4: Frontonasal dysplasia-alopecia-genital anomalies syndrome (ORPHA:228390, very frequent)
- ANTXR1: GAPO syndrome (OMIM:230740, 6/6); GAPO syndrome (ORPHA:2067, very frequent)
- AP1B1: ichthyosiform erythroderma, corneal involvement, and hearing loss (OMIM:242150)
- APCDD1: Hypotrichosis simplex (ORPHA:55654, very frequent)
- ARHGAP31: Adams-Oliver syndrome 1 (OMIM:100300); Adams-Oliver syndrome (ORPHA:974, occasional)
- ARMC5: Cushing syndrome due to bilateral macronodular adrenocortical disease (ORPHA:189427, occasional)
- ASPRV1: Lamellar ichthyosis (ORPHA:313, frequent)
- ATP7A: Menkes disease (OMIM:309400, 1/1)
- ATR: familial cutaneous telangiectasia and oropharyngeal predisposition cancer syndrome (OMIM:614564)
- BANF1: Nestor-Guillermo progeria syndrome (OMIM:614008, 2/2)
- BANK1: Systemic lupus erythematosus (ORPHA:536, frequent)
- BAP1: Kury-Isidor syndrome (OMIM:619762, 1/11)
- BCS1L (BCS1 ubiquinol-cytochrome c reductase complex chaperone): Björnstad syndrome (ORPHA:123, very frequent); Bjornstad syndrome (OMIM:262000, 5/5)
- BLK: Systemic lupus erythematosus (ORPHA:536, frequent)
- BMP2: hemochromatosis type 1 (OMIM:235200)
- BTD (biotinidase): biotinidase deficiency (OMIM:253260, 24/31); Biotinidase deficiency (ORPHA:79241, occasional)
- BTK: X-linked agammaglobulinemia (ORPHA:47, occasional)
- BTNL2: Sarcoidosis (ORPHA:797, occasional)
- C4A: Systemic lupus erythematosus (ORPHA:536, frequent)
- C4B: Systemic lupus erythematosus (ORPHA:536, frequent)
- CASR: Autosomal dominant hypocalcemia (ORPHA:428, frequent)
- CD28: Classic mycosis fungoides (ORPHA:2584, frequent); Sézary syndrome (ORPHA:3162, frequent)
- CERS3: Congenital ichthyosiform erythroderma (ORPHA:79394, frequent)
- CHD6: Hallermann-Streiff syndrome (ORPHA:2108, very frequent)
- CHD7 (chromodomain helicase DNA binding protein 7): Omenn syndrome (ORPHA:39041, very frequent)
- CLDN1: neonatal ichthyosis-sclerosing cholangitis syndrome (OMIM:607626, 4/4)
- COL3A1: Vascular Ehlers-Danlos syndrome (ORPHA:286, occasional)
- COL7A1: recessive dystrophic epidermolysis bullosa (OMIM:226600)
- CR2: Systemic lupus erythematosus (ORPHA:536, frequent)
- CRELD1: Jeffries-Lakhani neurodevelopmental syndrome (OMIM:620771, 1/18)
- CSTB: Autosomal recessive hypohidrotic ectodermal dysplasia (ORPHA:248, frequent)
- CTC1: Dyskeratosis congenita (ORPHA:1775, occasional)
- CTLA4: Classic mycosis fungoides (ORPHA:2584, frequent); Systemic lupus erythematosus (ORPHA:536, frequent); Sézary syndrome (ORPHA:3162, frequent)
- CWC27: metaphyseal chondrodysplasia-retinitis pigmentosa syndrome (OMIM:250410, 2/10); Brachydactyly-short stature-retinitis pigmentosa syndrome (ORPHA:166035, occasional)
- CYP11B1: Congenital adrenal hyperplasia due to 11-beta-hydroxylase deficiency (ORPHA:90795, occasional)
- CYP4F22: Lamellar ichthyosis (ORPHA:313, frequent)
- DCAF17: Woodhouse-Sakati syndrome (ORPHA:3464, very frequent); Woodhouse-Sakati syndrome (OMIM:241080, 7/7)
- DCLRE1C: Omenn syndrome (OMIM:603554, 2/2); Omenn syndrome (ORPHA:39041, very frequent)
- DDB2: Xeroderma pigmentosum (ORPHA:910, occasional)
- DKC1: dyskeratosis congenita, X-linked (OMIM:305000); Dyskeratosis congenita (ORPHA:1775, occasional)
- DLL4: Adams-Oliver syndrome (ORPHA:974, occasional)
- DMXL2: Polyendocrine-polyneuropathy syndrome (ORPHA:453533, frequent)
- DNASE1 (deoxyribonuclease 1): Systemic lupus erythematosus (ORPHA:536, frequent); systemic lupus erythematosus (OMIM:152700, 18/57)
- DOCK6: Adams-Oliver syndrome 2 (OMIM:614219, 1/2); Adams-Oliver syndrome (ORPHA:974, occasional)
- DOLK: DK1-congenital disorder of glycosylation (OMIM:610768, 1/4)
- DSG4: Hypotrichosis simplex (ORPHA:55654, very frequent)
- DSP: arrhythmogenic cardiomyopathy with wooly hair and keratoderma (OMIM:605676, 1/2)
- DVL1: Autosomal dominant Robinow syndrome (ORPHA:3107, occasional)
- DVL3: Autosomal dominant Robinow syndrome (ORPHA:3107, occasional)
- EDAR (ectodysplasin A receptor): Autosomal recessive hypohidrotic ectodermal dysplasia (ORPHA:248, frequent)
- EDARADD: Autosomal recessive hypohidrotic ectodermal dysplasia (ORPHA:248, frequent)
- EDNRA: mandibulofacial dysostosis with alopecia (OMIM:616367, 4/4)
- EOGT: Adams-Oliver syndrome (ORPHA:974, occasional)
- EPS8L3 (EPS8 signaling adaptor L3): Marie Unna hereditary hypotrichosis (ORPHA:444, very frequent); hypotrichosis 5 (OMIM:612841)
- ERCC2: Xeroderma pigmentosum (ORPHA:910, occasional)
- ERCC3: Xeroderma pigmentosum (ORPHA:910, occasional)
- ERCC4: Xeroderma pigmentosum (ORPHA:910, occasional)
- ERCC5: Xeroderma pigmentosum (ORPHA:910, occasional)
- ETS1: Systemic lupus erythematosus (ORPHA:536, frequent)
- FAM111B (FAM111 trypsin like peptidase B): hereditary sclerosing poikiloderma with tendon and pulmonary involvement (OMIM:615704, 8/8)
- FAS: Vogt-Koyanagi-Harada disease (ORPHA:3437, occasional)
- FCGR2A: systemic lupus erythematosus (OMIM:152700, 18/57)
- FCGR2B: Systemic lupus erythematosus (ORPHA:536, frequent); systemic lupus erythematosus (OMIM:152700, 18/57)
- FCGR3B: Systemic lupus erythematosus (ORPHA:536, frequent)
- FGFR1: Encephalocraniocutaneous lipomatosis (ORPHA:2396, very frequent); encephalocraniocutaneous lipomatosis (OMIM:613001, 5/5)
- FLI1: bleeding disorder, platelet-type, 21 (OMIM:617443, very rare)
- FLNA: Terminal osseous dysplasia-pigmentary defects syndrome (ORPHA:88630, frequent)
- FOXN1: T-cell immunodeficiency, congenital alopecia, and nail dystrophy (OMIM:601705)
- FOXP3: Immune dysregulation-polyendocrinopathy-enteropathy-X-linked syndrome (ORPHA:37042, very rare); immune dysregulation-polyendocrinopathy-enteropathy-X-linked syndrome (OMIM:304790, 10/88)
- FTL: L-ferritin deficiency (OMIM:615604, 10/11)
- FZD2: Autosomal dominant Robinow syndrome (ORPHA:3107, occasional)
- GJA1: Erythrokeratodermia variabilis (ORPHA:317, frequent); autosomal dominant palmoplantar keratoderma and congenital alopecia (OMIM:104100, 2/2)
- GJB2: Keratoderma hereditarium mutilans (ORPHA:494, occasional)
- GJB3: Erythrokeratodermia variabilis (ORPHA:317, frequent)
- GJB4: Erythrokeratodermia variabilis (ORPHA:317, frequent)
- GJB6: Clouston syndrome (OMIM:129500); Hidrotic ectodermal dysplasia (ORPHA:189, frequent)
- GNA11 (G protein subunit alpha 11): Autosomal dominant hypocalcemia (ORPHA:428, frequent)
- GNAS: Cushing syndrome due to bilateral macronodular adrenocortical disease (ORPHA:189427, occasional)
- H6PD: cortisone reductase deficiency 1 (OMIM:604931, 1/4)
- HEPHL1: pili torti-developmental delay-neurological abnormalities syndrome (OMIM:261990, 1/1)
- HFE: hemochromatosis type 1 (OMIM:235200)
- HLA-B: Giant cell arteritis (ORPHA:397, frequent)
- HLA-DQA1: celiac disease (OMIM:212750)
- HLA-DQB1: celiac disease (OMIM:212750)
- HLA-DRA: Graham Little-Piccardi-Lassueur syndrome (ORPHA:505, very frequent)
- HLA-DRB1: Giant cell arteritis (ORPHA:397, frequent); Vogt-Koyanagi-Harada disease (ORPHA:3437, occasional); Systemic lupus erythematosus (ORPHA:536, frequent); 1 more
- HLCS: holocarboxylase synthetase deficiency (OMIM:253270); Holocarboxylase synthetase deficiency (ORPHA:79242, occasional)
- HR: Marie Unna hereditary hypotrichosis (ORPHA:444, very frequent)
- HRAS: Linear nevus sebaceus syndrome (ORPHA:2612, very frequent); linear nevus sebaceous syndrome (OMIM:163200)
- HRURF: hypotrichosis 4 (OMIM:146550, 1/4)
- HTRA1: cerebral arteriopathy, autosomal recessive, with subcortical infarcts and leukoencephalopathy 2 (OMIM:600142, 5/6)
- IARS2 (isoleucyl-tRNA synthetase 2, mitochondrial): Leigh syndrome (ORPHA:506, very rare)
- IGHG1: Systemic lupus erythematosus (ORPHA:536, frequent)
- IKBKG: Incontinentia pigmenti (ORPHA:464, frequent); incontinentia pigmenti (OMIM:308300, 2/11)
- IL10: Systemic lupus erythematosus (ORPHA:536, frequent)
- IL2RG: Omenn syndrome (ORPHA:39041, very frequent)
- IL7R: T-B+NK+ severe combined immunodeficiency due to IL-7Ralpha deficiency (ORPHA:169154, occasional); Omenn syndrome (ORPHA:39041, very frequent)
- IPO8: VISS syndrome (OMIM:619472, 1/9)
- IRAK1: Pediatric systemic lupus erythematosus (ORPHA:93552, very rare); Systemic lupus erythematosus (ORPHA:536, frequent)
- IRF5: Systemic lupus erythematosus (ORPHA:536, frequent)
- ITGAM: Systemic lupus erythematosus (ORPHA:536, frequent)
- ITGB6: Alopecia-intellectual disability syndrome (ORPHA:2850, very frequent)
- JAZF1: Systemic lupus erythematosus (ORPHA:536, frequent)
- KDM1A: Cushing syndrome due to bilateral macronodular adrenocortical disease (ORPHA:189427, occasional)
- KDM6B: neurodevelopmental disorder with coarse facies and mild distal skeletal abnormalities (OMIM:618505, 1/1)
- KDSR: Erythrokeratodermia variabilis (ORPHA:317, frequent)
- KIAA0319L (KIAA0319 like): Systemic lupus erythematosus (ORPHA:536, frequent)
- KLHL24 (kelch like family member 24): epidermolysis bullosa simplex 6, generalized, with scarring and hair loss (OMIM:617294, 7/14)
- KRAS: Linear nevus sebaceus syndrome (ORPHA:2612, very frequent); Encephalocraniocutaneous lipomatosis (ORPHA:2396, very frequent); linear nevus sebaceous syndrome (OMIM:163200)
- KRT14: Autosomal dominant generalized epidermolysis bullosa simplex, severe form (ORPHA:79396, frequent); Epidermolysis bullosa simplex with mottled pigmentation (ORPHA:79397, occasional)
- KRT16: Pachyonychia congenita (ORPHA:2309, very rare)
- KRT17: Pachyonychia congenita (ORPHA:2309, very rare)
- KRT5: Autosomal dominant generalized epidermolysis bullosa simplex, severe form (ORPHA:79396, frequent); Epidermolysis bullosa simplex with mottled pigmentation (ORPHA:79397, occasional)
- KRT6A: Pachyonychia congenita (ORPHA:2309, very rare)
- KRT6B: Pachyonychia congenita (ORPHA:2309, very rare)
- KRT74: ectodermal dysplasia 7, hair/nail type (OMIM:614929)
- KRT81: monilethrix 2 (OMIM:621169, 1/1)
- KRT83: monilethrix-3 (OMIM:621170, 2/2)
- KRT85: ectodermal dysplasia 4, hair/nail type (OMIM:602032, 8/8)
- KRT86: monilethrix-1 (OMIM:158000)
- LAMA3: Severe generalized junctional epidermolysis bullosa (ORPHA:79404, occasional)
- LAMB3: Severe generalized junctional epidermolysis bullosa (ORPHA:79404, occasional)
- LAMC2: Severe generalized junctional epidermolysis bullosa (ORPHA:79404, occasional)
- LEF1: Ectodermal dysplasia 17 with or without limb malformations (OMIM:621224, 1/10)
- LIPH (lipase H): Hypotrichosis simplex (ORPHA:55654, very frequent)
- LIPN: Lamellar ichthyosis (ORPHA:313, frequent)
- LMNA: Hutchinson-Gilford progeria syndrome (OMIM:176670); mandibuloacral dysplasia with type A lipodystrophy (OMIM:248370); Mandibuloacral dysplasia with type A lipodystrophy (ORPHA:90153, very frequent); 1 more
- LORICRIN (loricrin cornified envelope precursor protein): Keratoderma hereditarium mutilans with ichthyosis (ORPHA:79395, occasional)
- LPAR6: Hypotrichosis simplex (ORPHA:55654, very frequent)
- LSS: Alopecia-intellectual disability syndrome (ORPHA:2850, very frequent); Hypotrichosis simplex (ORPHA:55654, very frequent); alopecia-intellectual disability syndrome 4 (OMIM:618840, 11/11)
- MANF: diabetes, deafness, developmental delay, and short stature syndrome (OMIM:620651, 1/2)
- MBTPS1: cataract, alopecia, oral mucosal disorder, and psoriasis-like syndrome (OMIM:621252, 2/2)
- MBTPS2: Ichthyosis follicularis-alopecia-photophobia syndrome (ORPHA:2273, very frequent); Mutilating palmoplantar keratoderma with periorificial keratotic plaques (ORPHA:659, occasional); IFAP syndrome 1, with or without BRESHECK syndrome (OMIM:308205, 1/13); 1 more
- MCCC2: 3-methylcrotonyl-CoA carboxylase 2 deficiency (OMIM:210210)
- MECP2: Systemic lupus erythematosus (ORPHA:536, frequent)
- MGP: Keutel syndrome (ORPHA:85202, occasional)
- MOGS: MOGS-CDG (ORPHA:79330, occasional)
- NECTIN1: Cleft lip/palate-ectodermal dysplasia syndrome (ORPHA:3253, frequent)
- NECTIN4: ectodermal dysplasia-syndactyly syndrome 1 (OMIM:613573, 6/6)
- NFKB1: immunodeficiency, common variable, 12 (OMIM:616576, 3/20)
- NFKB2: Deficiency in anterior pituitary function-variable immunodeficiency syndrome (ORPHA:293978, frequent)
- NHP2: Dyskeratosis congenita (ORPHA:1775, occasional)
- NIPAL4: Lamellar ichthyosis (ORPHA:313, frequent); Congenital ichthyosiform erythroderma (ORPHA:79394, frequent)
- NOP10: Dyskeratosis congenita (ORPHA:1775, occasional)
- NOTCH1: Adams-Oliver syndrome (ORPHA:974, occasional)
- NPM1: Dyskeratosis congenita (ORPHA:1775, occasional)
- NRAS: Linear nevus sebaceus syndrome (ORPHA:2612, very frequent); linear nevus sebaceous syndrome (OMIM:163200)
- NSDHL: CHILD syndrome (OMIM:308050, occasional)
- NUDCD3: Omenn syndrome (ORPHA:39041, very frequent)
- NXN: Autosomal recessive Robinow syndrome (ORPHA:1507, occasional)
- ODC1: Global developmental delay-alopecia-macrocephaly-facial dysmorphism-structural brain anomalies syndrome (ORPHA:544488, occasional)
- OFD1: orofaciodigital syndrome I (OMIM:311200, 3/7); Orofaciodigital syndrome type 1 (ORPHA:2750, occasional)
- P4HA2: Giant cell arteritis (ORPHA:397, frequent)
- PARN (poly(A)-specific ribonuclease): dyskeratosis congenita, autosomal recessive 6 (OMIM:616353, 1/4); Dyskeratosis congenita (ORPHA:1775, occasional)
- PDCD1: Systemic lupus erythematosus (ORPHA:536, frequent)
- PERP (p53 apoptosis effector related to PMP22): Mutilating palmoplantar keratoderma with periorificial keratotic plaques (ORPHA:659, occasional)
- PEX7: rhizomelic chondrodysplasia punctata type 1 (OMIM:215100)
- PIK3R1: SHORT syndrome (ORPHA:3163, frequent)
- PLD4 (phospholipase D family member 4): Systemic Lupus Erythematosus 18 (OMIM:621369, 2/2)
- PLEC: Epidermolysis bullosa simplex with muscular dystrophy (ORPHA:257, very frequent)
- PNPLA1: Congenital ichthyosiform erythroderma (ORPHA:79394, frequent)
- PNPLA6: Oliver-McFarlane syndrome (OMIM:275400, 2/6); Trichomegaly-retina pigmentary degeneration-dwarfism syndrome (ORPHA:3363, frequent)
- POLD3: immunodeficiency 122 (OMIM:620869, 1/1)
- POLR3A: Wiedemann-Rautenstrauch syndrome (OMIM:264090, 2/3)
- PRKACA: pigmented nodular adrenocortical disease, primary, 4 (OMIM:615830)
- PRKCD: autoimmune lymphoproliferative syndrome, type III caused by mutation in PRKCD (OMIM:615559, 1/3)
- PSMB10: Omenn syndrome (ORPHA:39041, very frequent)
- PTPN22: Giant cell arteritis (ORPHA:397, frequent); Vogt-Koyanagi-Harada disease (ORPHA:3437, occasional); Systemic lupus erythematosus (ORPHA:536, frequent)
- PXK: Systemic lupus erythematosus (ORPHA:536, frequent)
- RAG1 (recombination activating 1): Omenn syndrome (OMIM:603554, 2/2); Omenn syndrome (ORPHA:39041, very frequent)
- RAG2: Omenn syndrome (OMIM:603554, 2/2); Omenn syndrome (ORPHA:39041, very frequent)
- RBM28: ANE syndrome (ORPHA:157954, frequent); ANE syndrome (OMIM:612079, 5/5)
- RBPJ: Adams-Oliver syndrome (ORPHA:974, occasional)
- RECQL4: Rothmund-Thomson syndrome type 2 (OMIM:268400)
- RIN2 (Ras and Rab interactor 2): RIN2 syndrome (OMIM:613075)
- RIPK4 (receptor interacting serine/threonine kinase 4): Bartsocas-Papas syndrome 1 (OMIM:263650, 4/4)
- RMRP: Omenn syndrome (ORPHA:39041, very frequent)
- RNU4ATAC: Microcephalic osteodysplastic primordial dwarfism types I and III (ORPHA:2636, very frequent)
- RNU6ATAC: Mendez-Johnson immunoneurologic syndrome (OMIM:621585, 2/2)
- ROR2 (ROR family WNT receptor 2): Autosomal recessive Robinow syndrome (ORPHA:1507, occasional)
- RPL21: Hypotrichosis simplex (ORPHA:55654, very frequent)
- RTEL1: Dyskeratosis congenita (ORPHA:1775, occasional)
- SASH1: pigmentation defects-palmoplantar keratoderma-skin carcinoma syndrome (OMIM:618373, 2/2)
- SAT1: Pediatric systemic lupus erythematosus (ORPHA:93552, very rare)
- SDR9C7: Lamellar ichthyosis (ORPHA:313, frequent); Congenital ichthyosiform erythroderma (ORPHA:79394, frequent)
- SLC29A3: H syndrome (ORPHA:168569, occasional)
- SLC30A2: zinc deficiency, transient neonatal (OMIM:608118, 2/2)
- SLC39A4: Acrodermatitis enteropathica (ORPHA:37, very frequent)
- SLITRK1 (SLIT and NTRK like family member 1): trichotillomania (OMIM:613229)
- SMARCA2: Nicolaides-Baraitser syndrome (ORPHA:3051, very frequent)
- SNRPE: Hypotrichosis simplex (ORPHA:55654, very frequent)
- SOX18: Hypotrichosis-lymphedema-telangiectasia-renal defect syndrome (ORPHA:69735, very frequent); hypotrichosis-lymphedema-telangiectasia syndrome (OMIM:607823, 1/4); hypotrichosis-lymphedema-telangiectasia-renal defect syndrome (OMIM:137940)
- SPINK5: Netherton syndrome (OMIM:256500, 4/9)
- SPP1 (secreted phosphoprotein 1): Pediatric systemic lupus erythematosus (ORPHA:93552, very rare); Systemic lupus erythematosus (ORPHA:536, frequent)
- SREBF1: hereditary mucoepithelial dysplasia (OMIM:158310, 7/7)
- STAT4: Pediatric systemic lupus erythematosus (ORPHA:93552, very rare); Systemic lupus erythematosus (ORPHA:536, frequent)
- STAT5B (signal transducer and activator of transcription 5B): Laron syndrome with immunodeficiency (ORPHA:220465, occasional)
- STUB1: Autosomal recessive cerebellar ataxia due to STUB1 deficiency (ORPHA:412057, very rare)
- SULT2B1: Lamellar ichthyosis (ORPHA:313, frequent); Congenital ichthyosiform erythroderma (ORPHA:79394, frequent)
- TERC: dyskeratosis congenita, autosomal dominant 1 (OMIM:127550); Dyskeratosis congenita (ORPHA:1775, occasional)
- TERT: dyskeratosis congenita, autosomal dominant 1 (OMIM:127550); Dyskeratosis congenita (ORPHA:1775, occasional)
- TGM1: autosomal recessive congenital ichthyosis 1 (OMIM:242300, 7/17); Bathing suit ichthyosis (ORPHA:100976, occasional); Lamellar ichthyosis (ORPHA:313, frequent); 1 more
- TINF2: dyskeratosis congenita, autosomal dominant 3 (OMIM:613990); dyskeratosis congenita, autosomal dominant 1 (OMIM:127550); Dyskeratosis congenita (ORPHA:1775, occasional)
- TLR7: systemic lupus erythematosus 17 (OMIM:301080, 1/3); Systemic lupus erythematosus (ORPHA:536, frequent)
- TM2D3: neurocardiorenal malformation syndrome (OMIM:621379, 1/1)
- TMEM63B: developmental and epileptic encephalopathy 118 (OMIM:621250, 1/1)
- TMPRSS6: IRIDA syndrome (ORPHA:209981, very rare)
- TNFAIP3: Systemic lupus erythematosus (ORPHA:536, frequent)
- TNFRSF1B: Classic mycosis fungoides (ORPHA:2584, frequent); Sézary syndrome (ORPHA:3162, frequent)
- TNFSF4: Systemic lupus erythematosus (ORPHA:536, frequent)
- TNIP1 (TNFAIP3 interacting protein 1): Systemic lupus erythematosus (ORPHA:536, frequent)
- TP63: Limb-mammary syndrome (ORPHA:69085, very rare); ADULT syndrome (ORPHA:978, frequent)
- TREX1: Systemic lupus erythematosus (ORPHA:536, frequent); systemic lupus erythematosus (OMIM:152700, 18/57)
- TRPV3 (transient receptor potential cation channel subfamily V member 3): Mutilating palmoplantar keratoderma with periorificial keratotic plaques (ORPHA:659, occasional)
- TYMS: digenic dyskeratosis congenita (OMIM:620040, 9/9); Dyskeratosis congenita (ORPHA:1775, occasional)
- UBE2L3 (ubiquitin conjugating enzyme E2 L3): Systemic lupus erythematosus (ORPHA:536, frequent)
- UBR1: Johanson-Blizzard syndrome (ORPHA:2315, very frequent)
- UROD: familial porphyria cutanea tarda (OMIM:176100)
- UROS: congenital erythropoietic porphyria (OMIM:263700)
- USB1: Dyskeratosis congenita (ORPHA:1775, occasional)
- VDR: Hypocalcemic vitamin D-resistant rickets (ORPHA:93160, frequent)
- WNT10A: Autosomal recessive hypohidrotic ectodermal dysplasia (ORPHA:248, frequent); Schöpf-Schulz-Passarge syndrome (ORPHA:50944, frequent)
- WNT5A: Autosomal dominant Robinow syndrome (ORPHA:3107, occasional)
- WRAP53: Dyskeratosis congenita (ORPHA:1775, occasional)
- XPA: Xeroderma pigmentosum (ORPHA:910, occasional)
- XPC: Xeroderma pigmentosum (ORPHA:910, occasional)
- ZMPSTE24: Mandibuloacral dysplasia with type B lipodystrophy (ORPHA:90154, frequent); mandibuloacral dysplasia with type B lipodystrophy (OMIM:608612)
- ZNF341: hyper-IgE recurrent infection syndrome 3, autosomal recessive (OMIM:618282, very rare)
- ZPR1: growth restriction, hypoplastic kidneys, alopecia, and distinctive facies (OMIM:619321, 4/4)

Genes in whose patients this phenotype was looked for and not seen (2):
- PLEC : Epidermolysis Bullosa Simplex 5D with Nail Dystrophy (OMIM:616487, 0/2)
- LMNA : familial partial lipodystrophy, Dunnigan type (OMIM:151660, 0/3)

Further genes annotated to more specific terms (43):
- AARS1 (alanyl-tRNA synthetase 1)
- ADAM17 (ADAM metallopeptidase domain 17)
- ANAPC1 (anaphase promoting complex subunit 1)
- ASL (argininosuccinate lyase)
- BLM (BLM RecQ like helicase)
- CARS1 (cysteinyl-tRNA synthetase 1)
- CDSN (corneodesmosin)
- COL17A1 (collagen type XVII alpha 1 chain)
- COL18A1 (collagen type XVIII alpha 1 chain)
- DBR1 (debranching RNA lariats 1)
- EBP (EBP cholestenol delta-isomerase)
- ECM1 (extracellular matrix protein 1)
- EXOSC2 (exosome component 2)
- GATA1 (GATA binding protein 1)
- GTF2E2 (general transcription factor IIE subunit 2)
- GTF2H5 (general transcription factor IIH subunit 5)
- IL2RA (interleukin 2 receptor subunit alpha)
- ITGB4 (integrin subunit beta 4)
- JUP (junction plakoglobin)
- KCTD1 (potassium channel tetramerization domain containing 1)
- KDF1 (keratinocyte differentiation factor 1)
- KDM5C (lysine demethylase 5C)
- LRP1 (LDL receptor related protein 1)
- MAP2K2 (mitogen-activated protein kinase kinase 2)
- MPLKIP (M-phase specific PLK1 interacting protein)
- NHEJ1 (non-homologous end joining factor 1)
- NSD1 (nuclear receptor binding SET domain protein 1)
- PADI3 (peptidyl arginine deiminase 3)
- PI4KA (phosphatidylinositol 4-kinase alpha)
- PKP1 (plakophilin 1)
- PORCN (porcupine O-acyltransferase)
- PTCRA (pre T cell antigen receptor alpha)
- RHOA (ras homolog family member A)
- RNF113A (ring finger protein 113A)
- SEL1L (SEL1L adaptor subunit of SYVN1 ubiquitin ligase)
- SLC27A4 (solute carrier family 27 member 4)
- TARS1 (threonyl-tRNA synthetase 1)
- TGM3 (transglutaminase 3)
- TRA2B (transformer 2 beta homolog)
- TRAC (T cell receptor alpha constant)
- TTC7A (tetratricopeptide repeat domain 7A)
- UQCRFS1 (ubiquinol-cytochrome c reductase, Rieske iron-sulfur polypeptide 1)
- WRN (WRN RecQ like helicase)
